Organism: Homo sapiens
Source: Enrichr library Rare Diseases GeneRIF ARCHS4 Predictions
Set type: genes associated with a disease
Resource: https://www.ncbi.nlm.nih.gov/gene/about-generif

Genes (200):
A2ML1, AADACL2, ABC7-42418200C9.1, ABCA12, ABL2, ACP7, ADGRF4, ADM, ADNP, ALG14, ALOX12B, ALOXE3, ANKRD1, ARRDC4, ASPRV1, BCL10, BMP10, BNIPL, BPIFC, CAMSAP2, CAPNS2, CARD18, CDKL1, CDSN, CERS3,
CFL2, CHST5, CLIP1, CORIN, CRB3, CRCT1, CRP, CSNK1A1, CSRP3, CTC-518B2.8, CWH43, DCUN1D3, DEFB103A, DEFB103B, DENND2C, DMKN, DSC1, DSC2, DSC3, DSG1, DSG3, DSP, EFR3B, EHF, EIF4A1,
EIF4A2, ERCC6, FAM25BP, FAM25G, FCHSD1, FILIP1, FLG, GAN, GJB2, GLTP, GPATCH2, GPR85, GRHL1, GRHL3, GSDMA, GSDMC, HMGN1P14, HSPB8, IFFO2, IFNK, IGFL3, IL36G, IL36RN, IL37, IVL,
KLC3, KLHL31, KLK5, KLK7, KPLCE, KPRP, KRT1, KRT16, KRT16P4, KRT17P2, KRT23, KRT6A, KRT6B, KRT6C, KRT75, KRT77, KRTDAP, LCE1A, LCE1B, LCE1C, LCE1E, LCE1F, LCE2A, LCE2B, LCE2C,
LCE2D, LCE3D, LCE3E, LCE6A, LCLAT1, LGALS7, LGALS7B, LINC02898, LIPM, LRRC10, LY6G6C, LYPD3, LYPD5, MPZL3, MTHFD2P1, MYH6, MYL4, MYL7, MYO3B, MYOZ2, NCCRP1, NCOA2, NECTIN4, NIPAL1, NLRP10,
NPPB, NREP, NWD2, OCLN, OVOL1, PARD6B, PDGFA, PDLIM5, PERP, PGBD4, PGLYRP3, PGLYRP4, PLA2G2F, PLA2G4D, PLA2G4E, PLN, POF1B, POPDC2, PSG7, PWWP3B, REEP3, RNASE7, RNF217, RNF223, RNF39,
RO60, RP1-20N18.10, RP11-476C8.2, RP4-673D20.6, SACK1B, SACK1C, SAMD12, SBSN, SCEL, SDCBP2, SDR9C7, SERPINA12, SERPINB12, SERPINB13, SERPINB4, SERPINB5, SERPINB7, SLC10A6, SLC27A6, SLC30A7, SLC35F5, SLC8A1, SLK, SLMAP, SLURP1,
SORBS2, SOWAHC, SPINK5, SPRR1B, SPRR2B, SPRR2D, SPRR2E, SPRR2G, SRGAP2B, SULT2B1, TAF1D, TAF7L, TBX5, TGM1, TMEM86A, TMPRSS13, TNNI3K, TNNT2, UBTFL11, UGCG, VPS4B, WFDC5, XKRX, ZNF561, ZNF750

Gene list: Olmsted syndrome
